Gene set: GATA1 30185409 ChIP-Seq K562 Mouse BoneMarrow Leukemia
Species: Mus musculus
Database: Enrichr library ChEA 2022
Study: PMID:30185409
Set type: target genes near binding peaks of a transcription factor in ChIP experiments
Resource: https://maayanlab.cloud/chea3/

Genes (809):
Insl5, Aimp2, Il1r1, Hpcal1, Pim1, Fkbpl, CHST6, Agpat4, Pik3cb, Prkar2b, Lef1, Ptk2b, Chid1, Timm23, St3gal2, Zfp703, Cldn23, Hbb, CYP3A5, Camk1d, Mad1l1, ZNF709, Kpna3, Tle2, Ubtf,
Zbtb16, Kncn, Kif13a, Nfia, Rnf168, Rhbdl3, Sv2c, Paf1, Patl1, Rab20, Fyn, Lat, Nrtn, Trmt10c, Pgm3, Ddr1, Ccser2, Mapk1, Imp3, Tnrc6b, Eral1, CD58, Tmem236, F2r, Iyd,
Camsap1, St7, Hba-x, Daam1, Zfat, Tle6, Osbpl3, Rrp8, Jun, Aqp8, Vrk1, Klf17, Hagh, Slc7a4, Macc1, Hectd4, Obp2b, Klhdc4, Themis2, Taok3, Naf1, Crtc3, Itpr2, Fgd4, Cr1l,
OR11L1, Mims2, Tbl2, Tubb2b, Arhgap12, Pard6b, UGT2B28, Ramp2, Pglyrp3, Alox5, Tm9sf3, Bcl7b, Bmp2k, Stoml1, Cat, Gata6, Cdc42ep3, Cd2, Usp9x, Serinc5, Dcaf6, Man2a2, Agpat3, Smg9, St8sia6,
Bcr, Ccm2, Vill, Plekhg5, Slc14a1, Dmbx1, Cxxc5, Epb41, Crb2, Slc39a13, Herc1, Phospho2, Colgalt2, Bptf, Chchd2, Fam72a, Tomm6, Ctsb, Dgcr2, Tmem50a, Guca1a, Spocd1, Acin1, Slc3a2, Gypa,
Calml3, Elk4, Eed, Pofut2, Fam53b, Plekhf2, Ucp3, Il12rb2, Mlxip, Pisd, ACSM2B, Oxtr, Npc1l1, Mark3, Zc3h18, Fzd5, Nsmce2, Fzd4, Hsf5, Zfp445, Pear1, Pigm, Mylip, Hs1bp3, Slc32a1,
Celsr1, Rab33b, Limd1, Tjp2, Abcb11, Nppb, Krt10, Rhpn1, Guca1b, Npl, Slc25a19, Macf1, Gtf3c5, Man1a, Atg14, Rinl, GYPE, Sorbs1, Trim67, Dgcr8, RHCE, Gnao1, Prr5, Tspan13, Htr4,
Serpinh1, Med13l, Ppox, Dapp1, Abca8b, Copb2, Ldb1, Rreb1, Slfnl1, Rho, Tmcc2, Mgat5, Fscn1, Diras1, Hephl1, Rwdd3, Gypc, Ube2f, Hmbs, Cripto, Dnajb2, Txndc8, Efhc2, Cdcp1, Serp2,
Slfn14, Sugp2, St8sia5, Il17b, Hivep1, Fcamr, Ccnjl, Slc12a7, Tbx1, E2f3, Or6c76, Col6a5, Obsl1, Tuba1a, Gapvd1, Emp2, Ube2h, Ywhah, Il6ra, Tubb4b, Bola3, Dock9, Rps6ka4, Ric3, Dusp15,
Nucb2, Col9a1, Mrps25, Ptges, Trpa1, Hira, Agap1, Tgfbr3, Syde2, Spc25, Cox7a2l, ZNF396, Tex19.1, Racgap1, Aup1, Tinf2, Dnajc17, Akr1e1, Ptch1, Sgms1, Gde1, Ifngr2, Dpf1, Stk31, Dnah17,
Rbm19, Gp6, Trim11, Fbxl20, Ttll12, Msrb2, Avpi1, Fer1l6, Sult2a1, Piezo1, Tarbp1, Il10, Apba2, Ltv1, Mmd, Immt, Jak1, Afap1, Nppa, Zfpm2, Slc2a1, Mettl9, Nfib, Tesc, Pcsk6,
Tceanc, Lmo2, Ier3, Sp2, Mical3, Ugt2a3, Urod, Sec14l1, Tmem120b, Epas1, Ecd, Cp, Homez, Spaca3, Ccny, Ranbp9, Arl8b, Rnf130, Plek2, Vps9d1, Spata32, Zfp36l1, Trim17, Glp1r, Pgam2,
Ppp1r15a, Slc4a5, Wdr18, Ly86, Dnajc16, MAP1LC3B2, Ezr, Rnase10, Jsrp1, Odf2, Xpr1, Adar, Arhgef12, Chst2, Cap1, Mapkapk2, Foxk2, Lsm1, Lrrc10, Coro2a, Rhot1, St6gal1, Flt1, Vstm2l, Alas2,
Zfp593, Rai14, Gcdh, Grap2, Mss51, Plec, Larp1, Rps27a, Zkscan6, Myom1, Rnase1, C1d, Tbc1d7, Rnpepl1, Tmem164, Adamtsl4, Cnih4, Kxd1, Lgalsl, Gadd45a, Smim12, Aven, Smim1, Scrt1, Kcnh2,
Chac2, Sgcz, Cdkal1, Lin28a, Xiap, Kcnq4, Wrn, Ceacam16, Fryl, Serbp1, Tsc22d3, Tnfaip2, Traf4, Dync2li1, Zhx1, Degs2, Zfp36l2, Cdh15, Rnf187, Serpinb6a, Stoml2, Txlna, NOX5, Ndfip1, Mrc2,
Drgx, Ninj2, Anp32b, Zfp692, Ttll7, Nup133, Myc, Mthfr, Htt, Nme7, Cd34, Serpinb9, Cela1, Necap2, Hipk1, Runx1, Usp20, Smad6, St3gal4, Hk3, Med13, Hcn2, Cmpk2, Tbc1d31, Rab2a,
Wnk4, Nlk, Pccb, Gadd45g, PIWIL3, Sema4b, Cntnap1, Rnf8, Tom1l1, Cab39, Cpeb4, Zfp608, Nrarp, Hnrnpll, Hmx3, Styxl1, ZNF444, Smad3, ZNF33B, Pitx1, Mdga1, ZNF429, Cmip, Sh2d1b1, Slc45a4,
Cyb561, Cox4i2, Abcc4, Nipal2, Ascc1, Rpusd2, Ascl5, Slc22a5, Acsm4, Arrdc2, Ogt, Lox, Wasf2, Kat2b, Mpdu1, Smyd1, S1pr1, Ehd1, Pdzk1ip1, Crtap, Pank2, Spata31e1, Rxra, Gpr37l1, Capg,
CALML5, Mrpl23, Csrp1, Btg2, Slamf6, Zc3hav1, S1pr5, Or13a1, Plekhm3, Usp13, Incenp, Zfp691, UGT2B10, Crocc, Myo3b, Ank1, Lrrn2, Trpc4, LRRC37A3, Dctn2, Copz1, Fabp6, Parvb, Fkbp1b, Zfp609,
Cyp11a1, Col18a1, Neu3, Rsph9, Nabp1, Spata9, Hnrnpf, Ccnd3, Fubp3, Tpbgl, Zfp148, Fosl2, Rab30, Hs6st1, Hps1, Sptan1, Dohh, Vav3, Cd81, Ap3b2, Zfp451, Susd2, Nme6, Pi16, Tor3a,
Gmcl1, Rnf144a, Hmgxb4, Odf1, Alx4, Aldh7a1, Tmem9b, Hdac6, Il18bp, Nudt4, Foxn2, Hsp90ab1, Ash2l, Zdhhc7, Tmpo, Txndc2, Sh3gl1, MS4A6A, Lypla2, Prf1, Csf3r, Foxn1, Zbtb21, Txk, Gse1,
Ago2, Vapa, Elovl6, Mical2, Gfi1, Polr3b, Cep68, Strip2, Strn3, Atf7ip2, Opa1, Etv3, Fgf16, Upf2, Ywhaz, Dhx35, Dgkz, Xpc, Rragc, Prkcb, Acsm3, Pdxk, MUC8, Pcnt, Myh9,
Fam76b, Dck, Aqp1, St6galnac2, Zcchc7, Btbd1, Akr1c6, Scgb3a1, Il21r, Bnip3l, Card10, Ppp1r42, Lyl1, Ehbp1l1, Stat5a, Megf9, Anxa9, Sec61a1, Scarb2, Furin, Plekhg6, Whamm, Spry1, Mocs1, Or11g2,
Elf5, Htra3, Upp2, Iqsec1, Galnt2, Entpd4, Atp6v1f, Comt, Cped1, Dnajc6, Ppcdc, Chaf1b, Zfp326, Slc11a1, Aldh1a1, Hdc, Rhebl1, Cmbl, Klf2, Mrpl27, Foxi1, Dnajb12, Pik3r3, Ankrd27, Igsf10,
Faxdc2, Or1j1, Fbln2, Med16, Pcmtd2, Strada, Snx8, Atp6ap2, Inpp5d, Cdk5rap1, Ece1, Gabrr2, Plxna2, Kcnj15, St3gal1, ZNF320, Cttn, Hspg2, Stk11, Qpct, Lims1, Srprb, Clk3, Acsf3, Kcnk6,
Daglb, Chchd4, SLC25A52, Bicd1, Prelid2, Rpp40, Ackr2, Isca1, Emilin2, Ankrd46, Laptm5, Rcc1, GYPB, Pced1b, Epb41l1, Crisp1, Nat1, Zbtb8b, Reln, L1cam, Usp4, Lrrfip2, Flrt1, Dhrs3, Mtmr10,
Cd14, Spmip8, Tspan18, Socs6, Hyi, Slc37a1, Rnf123, Atp8b3, Ndufv2, Sphk1, ZNF79, Tsku, Il12b, Rnf186, Fam171a1, NBPF1, Rnf11, LYZL2, Tmem165, S100z, Fgf5, Itpkb, Elavl1, CYP2J2, Acyp2,
ZNF117, Endod1, Rps9, Rgs18, F3, Slc22a23, Ksr1, Ccr4, Fzd3, Pdik1l, Pnrc1, Galnt10, Cd2ap, BTN3A2, Zfp622, Asic4, Echdc3, Dolpp1, Ano1, Slc8a3, Tnfrsf1b, Wdr26, SLC35G5, ZNF175, CYP2A6,
Tal1, Tgm2, Crkl, Ankfy1, Kat7, Ciita, Hivep3, Rnf10, Glul, Cystm1, Rln3, Nedd4l, Itln1, Tspan7, Nr2f2, Irs1, Oxnad1, Zfp932, Kcnk1, Tmem198, Mapk13, Znrf1, Ndufaf2, Acsl6, Slc9a2,
Pmm1, Cbfa2t3, Tyms, Arl15, Tmem64, Rdh16, Rbak, Il20, Cdc34, Tfr2, Degs1, Ppie, ZNF696, Tbpl1, TVP23C, Trnau1ap, Adarb1, Phtf2, Orai2, Cdk15, Smtnl1, Cytl1, Zdhhc18, Pigz, Ap4e1,
Ermn, Gmpr, Itpr1, Usp6nl, Wee1, Gp9, CYP3A43, Lhfpl2, Phgdh, Satb2, Mrap2, Sumo3, ZNF595, Wac, Anxa3, Lif, Nt5dc3, Dnmt3b, Arl4a, Uri1, Rab40c, Slc9a1, Clcn3, ZNF30, Sipa1l3,
Kcnh1, Clpb, Kif2a, Ypel4, Sertad3, Insig1, Gstm5, Slc22a1, Siglece, Bbs5, Kit, Cox5a, Rhag, Prrc2b, Zmynd8, Fgf3, Egfl8, D5Ertd579e, Zeb2, Tm4sf20, Ctdspl, Ghrhr, Plcl2, Syt2, Ndufaf1,
Loxl4, Gdf15, Prkab1, Tmod1, KRT3, Slc2a6, Poll, Ric8a, N4bp3
